mannose metabolic process
Sus scrofa, Gene Ontology annotations

The chemical reactions and pathways involving mannose, the aldohexose manno-hexose, the C-2 epimer of glucose. The D-(+)-form is widely distributed in mannans and hemicelluloses and is of major importance in the core oligosaccharide of N-linked oligosaccharides of glycoproteins.

Identifier: GO:0006013
Synonyms: mannose metabolism
Parent terms: is a hexose metabolic process
Child terms with annotated genes: mannose catabolic process (1)
Aspect: biological process
Evidence codes: IBA biological aspect of ancestor; IEA electronic annotation

Genes annotated directly (2):
- A0A287AHT6: involved in, IBA
- PMM1 (phosphomannomutase 1): involved in, IBA; IEA

Genes annotated directly: involved in, IEA (5):
- MAN2A1 (mannosidase alpha class 2A member 1)
- MAN2A2 (mannosidase alpha class 2A member 2)
- MAN2B1 (mannosidase alpha class 2B member 1)
- MAN2B2 (mannosidase alpha class 2B member 2)
- MAN2C1 (mannosidase alpha class 2C member 1)

Further genes annotated to more specific terms (1):
- MPI (mannose phosphate isomerase)
